Organism: Danio rerio
Source: Gene Ontology annotations
Aspect: biological process
Evidence codes: IBA biological aspect of ancestor

Genes annotated directly (1):
- cdaa (cytidine deaminase a): involved in, IBA

GO term: deoxycytidine catabolic process
The chemical reactions and pathways resulting in the breakdown of deoxycytidine, 2-deoxyribosylcytosine, one of the four major nucleosides of DNA.
Identifier: GO:0006217
Synonyms: deoxycytidine breakdown; deoxycytidine catabolism; deoxycytidine degradation
Parent terms: is a deoxycytidine metabolic process; is a pyrimidine deoxyribonucleoside catabolic process
